# neurodevelopmental disorder with speech impairment and dysmorphic facies

Organism: Xenopus laevis
Source: Alliance of Genome Resources disease annotations
Evidence codes: IEA electronic annotation

A autosomal dominant intellectual developmental disorder characterized by developmental delay associated with mild to moderately impaired intellectual development or learning difficulties, behavioral or psychiatric abnormalities, and delayed speech and language acquisition that has material basis in heterozygous mutation in the SETD1A gene on chromosome 16p11.

Associated genes (2):
- setd1a.L (SET domain containing 1A L homeolog): implicated via orthology, IEA based on SETD1A (Hsa)
- setd1a.S (SET domain containing 1A S homeolog): implicated via orthology, IEA based on SETD1A (Hsa)

Identifier: DOID:0070417
Synonyms: NEDSID
Parent terms: is a autosomal dominant intellectual developmental disorder; is a Facies; is a speech disorder
